Organism: Caenorhabditis elegans
Source: WormBase anatomy annotations
Further genes annotated only to more specific terms: 1191

Genes expressed here (32):
- tat-3 (Phospholipid-transporting ATPase): WBPaper00032240
- sptf-1 (Specificity protein transcription factor 1): WBPaper00046530
- egl-20 (Protein Wnt): WBPaper00055028 | enriched, WBPaper00065841
- trxr-1 (Thioredoxin reductase 1;thioredoxin-disulfide reductase): WBPaper00037973
- pan-1 (P-granule-associated novel protein 1): WBPaper00042412
- fntb-1 (Protein farnesyltransferase subunit beta): WBPaper00049708
- ncr-1 (NPC intracellular cholesterol transporter 1 homolog 1): WBPaper00024550
- let-4 (Leucine-rich repeat-containing protein let-4): WBPaper00040698 | enriched, WBPaper00065841
- sta-2 (Signal transducer and activator of transcription b): WBPaper00038424 | enriched, WBPaper00065841
- bus-18 (Lysophosphatidylinositol acyltransferase 10): WBPaper00032379
- nas-37 (Zinc metalloproteinase nas-37): WBPaper00024579
- hlh-30 (Helix-loop-helix protein 30): WBPaper00045314
- sox-2 (HMG box domain-containing protein;Transcription factor sox-2): WBPaper00042262; WBPaper00048517
- mab-23 (DM domain-containing protein mab-23): uncertain, WBPaper00005463
- aak-2 (5'-AMP-activated protein kinase catalytic subunit alpha-2): WBPaper00044832
- str-31 (Seven TM Receptor): WBPaper00053510
- sox-3 (Transcription factor sox-3): WBPaper00047042
- mtm-9 (Myotubularin-related protein 9): WBPaper00037794
- ceh-6 (Homeobox protein ceh-6): WBPaper00004617 | enriched, WBPaper00065841
- F29B9.8 (Serpentine Receptor, class T): uncertain, WBPaper00036040
- K05B2.2 (RAB6-interacting golgin;Ras-associating domain-containing protein): partial, WBPaper00044287
- gsr-1 (Glutathione reductase, mitochondrial): WBPaper00049591
- snx-3 (Sorting nexin-3): WBPaper00040324
- let-653 (Protein let-653): WBPaper00049934 | enriched, WBPaper00065841
- str-233 (Seven TM Receptor): WBPaper00053510
- selt-1.1 (Thioredoxin reductase-like selenoprotein T homolog selt-1.1): WBPaper00051003
- nurf-1 (Bromo domain-containing protein;Bromodomain-containing protein;DDT domain-containing protein;Nucleosome-remodeling factor subunit NURF301;Nucleosome-remodeling factor subunit NURF301-like): WBPaper00042262
- atf-7 (Transcription factor atf-7): WBPaper00042262
- klf-3 (Kruppel-like factor 3): enriched, WBPaper00065841 | uncertain, WBPaper00042262
- shn-1 (Protein shank): WBPaper00006456
- ltd-1 (Lim and transglutaminase domain protein ltd-1): WBPaper00038444 | enriched, WBPaper00065841
- egg-6 (Leucine-rich repeat-containing protein egg-6): WBPaper00040698

Genes expressed here: WBPaper00038444 (4):
crml-1, lnkn-1, T10B11.6, glb-10

Genes expressed here: enriched, WBPaper00065841 (375):
nspg-1 gpx-5 dhs-16 M03F4.6 che-14 K12G11.6 nas-30 sem-2 cpg-22 col-118 wrt-6 mab-7 sma-1 D2023.1 skpo-3 nlp-28 dbd-7 F33A8.7 T17H7.7 F32D8.7 T25G12.11 R03H10.2 Y106G6E.3 hhat-1 cutl-21
txdc-12.1 lipl-6 F41C3.11 atf-8 F39D8.3 F10D11.6 grl-12 irld-6 C49H3.16 cnc-8 col-14 F14F9.8 T01D3.3 F13D12.3 C11H1.5 ceh-43 mboa-1 grh-1 ptr-1 F55H12.4 T13C2.2 K03H9.3 lpr-5 F53A9.7 col-13
Y73B6BL.44 F44A2.3 Y7A9A.79 mam-5 hpo-36 col-105 B0403.5 dbd-5 mua-6 mlt-9 mam-8 cysl-3 Y106G6E.1 twk-47 spp-13 uroc-1 abch-1 F35C11.6 col-174 F36H1.11 T19A5.3 cutl-20 Y55B1BL.1 C36B7.5 nlp-34
cnc-1 pqn-35 twk-22 AC3.5 lips-9 lgc-27 ptr-17 sqt-3 Y105E8A.13 ptr-3 inx-12 mup-4 F53H4.3 acn-1 lin-42 col-154 col-173 C18D11.1 ptr-6 F53A9.8 C01C10.2 col-97 C39E9.8 F53B3.5 col-150
F13D11.4 T08B1.4 ptr-8 F47E1.2 inx-13 grdn-1 suro-1 abu-12 F18E9.4 blmp-1 col-33 col-34 F56D3.1 dbd-17 ptr-15 F59F5.7 hil-7 ifa-1 F46G11.2 pana-1 qua-1 K11G9.5 B0222.5 cutl-17 W09G12.10
fasn-1 Y48G8AL.12 col-68 col-186 jud-4 dbd-14 cutl-29 cutl-28 F44F4.3 lon-8 cdh-9 spin-1 cyp-42A1 Y32G9B.1 lips-7 let-805 C01B10.11 phlp-2 C30F12.5 R07E5.4 Y46G5A.29 col-3 C06G1.1 ZK353.2 F55B11.4
R02E4.3 col-111 pugs-4 F01D5.6 F58E6.13 ZK795.6 Y46H3A.4 daf-6 lpr-4 Y47D7A.11 ttr-20 C11E4.7 Y18H1A.9 R102.11 lips-3 amdh-1 C06E7.4 ram-5 ZK154.1 Y38H6A.5 abu-13 scav-2 rhy-1 nas-13 nsy-4
ZK930.2 F57G12.2 Y15E3A.4 B0361.9 ptr-23 adt-3 Y59E9AL.4 eat-20 slc-17.9 C23H4.8 srlf-1 cnc-10 K09H9.5 epic-2 egl-5 lon-1 T16G1.2 W03F9.11 pat-12 ceh-30 W06A11.1 C39E9.7 pept-3 col-125 lgc-21
pqn-37 F17H10.2 T19B10.2 F56B3.2 K09H9.8 brp-1 H13N06.2 dhs-5 col-109 Y54F10AM.6 grl-4 W02F12.8 noah-1 C02F5.14 dbd-19 lpr-6 oac-29 C26B9.3 col-48 dyf-4 mltn-13 atf-2 twk-1 Y48G8AL.16 crim-1
B0393.5 nas-7 ptr-2 C16B8.2 tyr-6 C11H1.9 lin-44 grd-16 cyp-13A2 lec-8 grl-18 F45E4.5 lrp-1 lin-26 cpg-23 ptr-11 bed-3 cdh-3 C05D9.4 vab-23 F44E2.4 cut-4 cutl-4 dbd-15 spi-1
col-113 epic-3 T06D8.10 ptr-16 col-166 epic-1 F59E11.6 C16B8.3 ptr-4 dcar-1 grd-12 C35A11.2 F47B10.5 F46C3.6 best-14 C27A7.5 C50F4.8 best-17 ptr-10 ifb-1 C52G5.2 ham-1 H03E18.1 Y43C5A.3 nlp-27
col-61 nlp-29 col-155 acs-3 cutl-9 Y37A1A.3 Y58A7A.2 fbn-1 mlt-8 Y71G12B.25 C34C12.6 abcx-1 col-177 bus-24 fshr-1 cuti-1 dpy-13 dpy-31 C01A2.2 C07E3.10 F59E11.7 R05G9R.1 M03E7.2 cutl-24 F13B6.1
spig-16 spig-17 B0034.1 C04F12.16 F33D4.6 lin-46 lpr-1 lec-6 R08A2.5 D2030.12 C09F5.1 agmo-1 F28H7.8 bus-10 oac-46 K02G10.15 nhr-25 H10E21.4 pugs-11 F43G6.4 itr-1 E04F6.8 C15F1.2 col-69 F53A9.6
F21G4.1 F37C4.6 B0410.3 adt-2 C14B9.3 Y4C6B.2 mua-3 T14A8.2 F53B3.6 T25G12.3 ptr-14 ZK84.1 best-1 dbd-9 pah-1 cutl-8 dex-1 clec-1 noah-2 ptr-18 F45D3.4 Y57G11C.31 F21A3.3 F33D11.16 C08G9.2
sru-27 cest-24 Y105C5A.8 haly-1 elf-1 pept-2 best-24 C30G12.4 zipt-2.2 Y22D7AL.6 rig-4 C18D11.6 igcm-1 aagr-4 acp-6 col-89 dpy-6 lpr-3 Y53F4B.27 cpn-2 Y45F10D.14 paqr-3 C54E10.11 F57F5.3 dbd-8

Structure: rectal epithelial cell
These cells include: B, F, Y, U, K' and K. All rectal epithelial cells contain secretory membrane stacks along this region facing the lumenal cuticle and produce some portion of the cuticular lining of the rectum. These are interfacial cells that connect the alimentary system to the main body syncytium.
Identifier: WBbt:0008182
Parent terms: is a interfacial epithelial cell
Child terms with annotated genes: B cell (975); K' cell (958); K cell (838); Y cell (943); F cell (809); U cell (809)
